# mitochondrial outer membrane

Organism: Mus musculus
Source: Gene Ontology annotations
Aspect: cellular component
Evidence codes: EXP inferred from experiment; IBA biological aspect of ancestor; IDA direct assay; IEA electronic annotation; IMP mutant phenotype; ISO sequence orthology; ISS sequence or structural similarity; TAS traceable author statement

The outer, i.e. cytoplasm-facing, lipid bilayer of the mitochondrial envelope.

Genes annotated directly (93):
- 4930550C14Rik (RIKEN cDNA 4930550C14 gene): located in, IDA PMID:30059978; IEA
- Abcb6 (ATP-binding cassette, sub-family B member 6): located in, EXP PMID:17006453; IEA; ISO
- Acacb (acetyl-Coenzyme A carboxylase beta): is active in, IDA PMID:10677481
- Acsl1 (acyl-CoA synthetase long-chain family member 1): is active in, IDA PMID:20620995 | located in, TAS; IEA; ISO
- Acsl4 (acyl-CoA synthetase long-chain family member 4): is active in, ISS; IEA; ISO | located in, ISS; IEA
- Agpat4 (1-acylglycerol-3-phosphate O-acyltransferase 4): is active in, IDA PMID:26417903; IBA
- Aifm1 (apoptosis-inducing factor, mitochondrion-associated 1): located in, TAS PMID:14561754
- Akap1 (A kinase anchor protein 1): located in, EXP PMID:10352013; EXP PMID:24101730; EXP PMID:9182549; TAS; 1 more
- Angel1 (angel homolog 1): is active in, IEA; ISO | located in, ISS; IEA
- Armc12 (armadillo repeat containing 12): located in, IDA PMID:33536340; IEA
- Armcx3 (armadillo repeat containing, X-linked 3): located in, IDA PMID:19304657; EXP PMID:22569362; IEA
- Bak1 (BCL2-antagonist/killer 1): is active in, IBA; ISO | located in, IDA PMID:10950869; IDA PMID:27488021; ISS; IEA; 1 more
- Bax (BCL2-associated X protein): is active in, IBA | located in, IDA PMID:12910269; IDA PMID:12925707; IDA PMID:16227588; ISS; 2 more
- Bcl2 (B cell leukemia/lymphoma 2): is active in, ISS; IBA; ISO | located in, IEA; ISO
- Bcl2l1 (BCL2-like 1): is active in, IBA | located in, IDA (part of heart) PMID:23530063; IEA; ISO
- Bnip1 (BCL2/adenovirus E1B interacting protein 1): is active in, IEA; ISO
- Bnip3 (BCL2/adenovirus E1B interacting protein 3): is active in, IBA; ISO | located in, ISS; IEA; ISO
- Cisd1 (CDGSH iron sulfur domain 1): is active in, IBA | located in, IDA PMID:17376863; IEA; ISO
- Cisd2 (CDGSH iron sulfur domain 2): is active in, IBA | located in, IDA PMID:19451219; IEA
- Cnr1 (cannabinoid receptor 1): located in, EXP PMID:22388959; EXP PMID:25707796; EXP PMID:26671069; EXP PMID:27826249; 2 more
- Coasy (Coenzyme A synthase): is active in, IDA PMID:14514684
- Cpt1a (carnitine palmitoyltransferase 1a, liver): is active in, ISO | located in, TAS; ISS; IEA; ISO
- Cpt1b (carnitine palmitoyltransferase 1b, muscle): located in, TAS PMID:8830050; ISS; IEA
- Cstad (CSA-conditional, T cell activation-dependent protein): located in, IDA PMID:14684732
- Dao (D-amino acid oxidase): colocalizes with, IEA; ISO
- Dele1 (DAP3 binding cell death enhancer 1): is active in, IEA; ISO | located in, ISS; IEA
- Dmpk (dystrophia myotonica-protein kinase): located in, IDA PMID:15684391; IEA; ISO
- Dnm1l (dynamin 1-like): located in, IDA PMID:21149567; IDA PMID:26919426; IDA PMID:29853636; IDA PMID:30059978; 2 more
- Fbxl4 (F-box and leucine-rich repeat protein 4): is active in, IEA; ISO | located in, EXP PMID:38359748; IEA
- Foxo3 (forkhead box O3): located in, IDA PMID:29445193; IEA; ISO
- Fundc1 (FUN14 domain containing 1): is active in, IBA | located in, ISO; ISS; IEA
- Gimap3 (GTPase, IMAP family member 3): located in, IDA PMID:11238997
- Gk2 (glycerol kinase 2): located in, IDA PMID:28852571; IEA
- Gpam (glycerol-3-phosphate acyltransferase, mitochondrial): is active in, IMP PMID:18339309; ISO PMID:17493869 | located in, IEA; ISO
- Hk1 (hexokinase 1): located in, EXP PMID:27374331; EXP PMID:9450953; IEA; ISO
- Hk2 (hexokinase 2): is active in, ISO | located in, ISO; ISS; IEA
- Lpin1 (lipin 1): is active in, IBA | located in, EXP PMID:21397848; IDA PMID:21397848; IEA
- Lrrk2 (leucine-rich repeat kinase 2): located in, IDA PMID:17120249; IEA; ISO
- Mapkap1 (mitogen-activated protein kinase associated protein 1): is active in, ISS; IEA; ISO | located in, ISS; IEA
- Marchf5 (membrane associated ring-CH-type finger 5): is active in, IBA; ISO | located in, ISS; IEA; ISO
- Mavs (mitochondrial antiviral signaling protein): is active in, ISO | located in, TAS; ISS; IEA; ISO
- Mff (mitochondrial fission factor): is active in, IBA | located in, IDA PMID:21149567; IDA PMID:30059978; IEA; ISO
- Mfn1 (mitofusin 1): is active in, IBA | located in, EXP PMID:12759376; IEA; ISS; ISO
- Mgarp (mitochondria localized glutamic acid rich protein): is active in, IBA | located in, IDA PMID:19528298; IEA
- Misfa (mitochondrial sheath formation associated): located in, EXP PMID:35228556; IDA PMID:35228556; IEA
- Mlxip (MLX interacting protein): located in, EXP PMID:11073985; IEA; ISO
- Mtch2 (mitochondrial carrier 2): is active in, IEA; ISO | located in, EXP PMID:15899861; IDA (part of liver) PMID:20436477; IEA
- Mtfr1l (mitochondrial fission regulator 1-like): located in, EXP PMID:36367943; IEA; ISO
- Mtor (mechanistic target of rapamycin kinase): located in, EXP PMID:11930000; IEA; ISO
- Mtx2 (metaxin 2): located in, EXP PMID:10381257; IEA
- Muc20 (mucin 20): located in, ISS
- Nelfb (negative elongation factor complex member B): located in, TAS
- Nipsnap2 (nipsnap homolog 2): located in, ISS; ISO
- Nme3 (NME/NM23 nucleoside diphosphate kinase 3): is active in, ISO | located in, ISS; IEA; ISO
- Ntrk3 (neurotrophic tyrosine kinase, receptor, type 3): located in, TAS
- Pde2a (phosphodiesterase 2A, cGMP-stimulated): is active in, IBA | located in, IDA PMID:28463107; ISS; IEA; ISO
- Pgrmc1 (progesterone receptor membrane component 1): located in, IDA PMID:27599036; IEA
- Pink1 (PTEN induced putative kinase 1): is active in, ISO | located in, ISS; IEA; ISO
- Pld6 (phospholipase D family member 6): is active in, IBA; ISO | located in, IDA PMID:21397847; TAS; IEA; ISO
- Plec (plectin): is active in, IMP PMID:18541706
- Ppp1cc (protein phosphatase 1 catalytic subunit gamma): located in, IDA (part of hepatocyte) PMID:12931191
- Pptc7 (PTC7 protein phosphatase homolog): is active in, IEA; ISO
- Prkn (parkin RBR E3 ubiquitin protein ligase): is active in, IEA; ISO | located in, EXP PMID:11122330; IEA
- Qtrt1 (queuine tRNA-ribosyltransferase catalytic subunit 1): located in, EXP PMID:19414587; IEA
- Rab11fip5 (RAB11 family interacting protein 5 (class I)): located in, ISS; ISO
- Rps6kb1 (ribosomal protein S6 kinase B1): located in, EXP PMID:11493700; IEA
- Sarm1 (sterile alpha and HEAT/Armadillo motif containing 1): located in, IDA (part of brain) PMID:17724133
- Serac1 (serine active site containing 1): located in, IDA PMID:35235340
- Slc25a4 (solute carrier family 25 (mitochondrial carrier, adenine nucleotide translocator), member 4): located in, ISS PMID:18385140
- Slc25a46 (solute carrier family 25, member 46): is active in, IBA | located in, IDA (part of cerebellum) PMID:28376086; IEA; ISS; ISO
- Slc25a47 (solute carrier family 25, member 47): located in, IDA PMID:36804859; IEA
- Slc44a1 (solute carrier family 44, member 1): located in, EXP PMID:19357133; ISS; IEA; ISO
- Slc8a3 (solute carrier family 8 (sodium/calcium exchanger), member 3): located in, IDA PMID:24101730; IEA; ISO
- Smcp (sperm mitochondria-associated cysteine-rich protein): located in, TAS PMID:11940662
- Smim26 (small integral membrane protein 26): located in, ISS; ISO
- Sox10 (SRY (sex determining region Y)-box 10): located in, IDA PMID:19304657; IEA
- Spata19 (spermatogenesis associated 19): located in, IDA PMID:15139970; IEA
- Star (steroidogenic acute regulatory protein): is active in, ISO | located in, ISS; IEA; ISO
- Stard7 (StAR related lipid transfer domain containing 7): is active in, ISO | located in, IDA PMID:32071354; ISS; IEA; ISO
- Sting1 (stimulator of interferon response cGAMP interactor 1): located in, EXP PMID:18559423; IEA; ISO
- Stmp1 (short transmembrane mitochondrial protein 1): located in, IDA PMID:31836654; IEA
- Synj2bp (synaptojanin 2 binding protein): located in, ISS; IEA; ISO; ISO PMID:10357812
- Tomm40 (translocase of outer mitochondrial membrane 40): located in, IDA PMID:28376086; IEA; ISO
- Trabd (TraB domain containing): is active in, IEA; ISO | located in, ISS; IEA; ISO
- Traf3ip3 (TRAF3 interacting protein 3): is active in, ISO | located in, ISS; IEA
- Tspo (translocator protein): is active in, IDA PMID:19552401 | located in, ISO; IEA
- Ufl1 (UFM1 specific ligase 1): is active in, IEA; ISO
- Usp30 (ubiquitin specific peptidase 30): located in, EXP PMID:24513856; ISS; IEA; ISO
- Vat1 (vesicle amine transport 1): is active in, ISS; IBA; ISO; IEA | located in, ISS; IEA; ISO
- Vdac1 (voltage-dependent anion channel 1): is active in, IBA; ISO | located in, EXP PMID:10716730; IEA; ISS; ISO; 2 more
- Vdac3 (voltage-dependent anion channel 3): is active in, IBA | located in, IEA; ISS
- Wasf1 (WASP family, member 1): located in, IDA (part of hepatocyte) PMID:12931191
- Znfx1 (zinc finger, NFX1-type containing 1): is active in, IDA PMID:31685995 | located in, IEA

Genes annotated directly: is active in, IBA (6):
Bcl2l2, Bcl2a1d, Bcl2l10, Bcl2a1a, Mcl1, Tspo2

Genes annotated directly: located in, IEA; ISO (10):
- Tomm20 (translocase of outer mitochondrial membrane 20)
- Hax1 (HCLS1 associated X-1)
- Tomm40l (translocase of outer mitochondrial membrane 40-like)
- Tomm22 (translocase of outer mitochondrial membrane 22)
- Tomm34 (translocase of outer mitochondrial membrane 34)
- Ubc (ubiquitin C)
- Dnajc11 (DnaJ heat shock protein family (Hsp40) member C11)
- Maob (monoamine oxidase B)
- Phb2 (prohibitin 2)
- Snn (stannin)

Genes annotated directly: located in, IEA (18):
- Acsl3 (acyl-CoA synthetase long-chain family member 3)
- Mtx1 (metaxin 1)
- Gykl1 (glycerol kinase-like 1)
- Tomm7 (translocase of outer mitochondrial membrane 7)
- Slc27a1 (solute carrier family 27 (fatty acid transporter), member 1)
- Pi4kb (phosphatidylinositol 4-kinase beta)
- Tafazzin (tafazzin, phospholipid-lysophospholipid transacylase)
- Acsl5 (acyl-CoA synthetase long-chain family member 5)
- Sh3glb1 (SH3-domain GRB2-like B1 (endophilin))
- Tomm5 (translocase of outer mitochondrial membrane 5)
- Armcx1 (armadillo repeat containing, X-linked 1)
- Qtrt2 (queuine tRNA-ribosyltransferase accessory subunit 2)
- Mtx3 (metaxin 3)
- Ppp1r15a (protein phosphatase 1, regulatory subunit 15A)
- Tomm20l (translocase of outer mitochondrial membrane 20-like)
- Bri3bp (Bri3 binding protein)
- Acsl6 (acyl-CoA synthetase long-chain family member 6)
- Tomm6 (translocase of outer mitochondrial membrane 6)

Genes annotated directly: is active in, IBA | located in, ISS; IEA; ISO (12):
- Atad1 (ATPase family, AAA domain containing 1)
- Vps13a (vacuolar protein sorting 13A)
- Cyb5b (cytochrome b5 type B)
- Fundc2 (FUN14 domain containing 2)
- Fate1 (fetal and adult testis expressed 1)
- Fis1 (fission, mitochondrial 1)
- Gdap1 (ganglioside-induced differentiation-associated-protein 1)
- Bok (BCL2-related ovarian killer)
- Vps13c (vacuolar protein sorting 13C)
- Tomm70a (translocase of outer mitochondrial membrane 70A)
- Bnip3l (BCL2/adenovirus E1B interacting protein 3-like)
- Kmo (kynurenine 3-monooxygenase)

Genes annotated directly: located in, ISS; IEA (7):
Armcx2 Mtarc1 Armcx6 Mtch1 Gk Pgam5 Mtarc2

Genes annotated directly: is active in, IBA | located in, IEA; ISS; ISO (7):
- Mfn2 (mitofusin 2)
- Mief1 (mitochondrial elongation factor 1)
- Mief2 (mitochondrial elongation factor 2)
- Rhot1 (ras homolog family member T1)
- Rhot2 (ras homolog family member T2)
- Spata18 (spermatogenesis associated 18)
- Vdac2 (voltage-dependent anion channel 2)

Genes annotated directly: located in, ISS; IEA; ISO (44):
Letmd1 Mgst1 Miga1 Nlrx1 Maoa Aifm2 Rsad2 Sfxn2 Gpat2 Trim14 Ccdc127 Msto1 Rab32 Nme4 Slc44a2 Bid Armc1 Tigar Mul1 Rmdn3 Myo19 Slc11a2 Cyb5r3 Mgst3 Ppp2r2b
Chdh Rtn4ip1 Ptrh2 Neu4 Bad Moap1 Myoc Ubb Armc10 Miga2 Rnf185 Cox14 Samm50 Gpr35 Mims2 Opa1 Atf2 Exd2 Hadhb

Genes annotated directly: located in, ISO (12):
Spart, Nme1, Gja1, Spire1, Capn10, Clic4, Cnp, Asl, Nos1, Prnp, Snca, Pebp1

Genes annotated directly: located in, ISO; IEA (6):
- Ass1 (argininosuccinate synthetase 1)
- Dmd (dystrophin, muscular dystrophy)
- Epha4 (Eph receptor A4)
- Mt3 (metallothionein 3)
- Phb1 (prohibitin 1)
- Pigbos1 (Pigb opposite strand 1)

Complexes and other annotated entities (1):
- BAK1 oligomer: located in, IDA PMID:27488021

Further genes annotated to more specific terms (5):
- Becn1 (beclin 1, autophagy related)
- Gck (glucokinase)
- Grk2 (G protein-coupled receptor kinase 2)
- Hk3 (hexokinase 3)
- Hkdc1 (hexokinase domain containing 1)

Identifier: GO:0005741
Synonyms: mitochondrion outer membrane; outer mitochondrial membrane; outer mitochondrion membrane
Parent terms: is a mitochondrial membrane; is a organelle outer membrane
Child terms with annotated genes: cytoplasmic side of mitochondrial outer membrane (11); outer mitochondrial membrane protein complex (16)
